negative regulation of platelet-derived growth factor receptor-alpha signaling pathway
Mus musculus, Gene Ontology annotations

Any process that stops, prevents or reduces the frequency, rate or extent of platelet-derived growth factor receptor-alpha signaling pathway.

Identifier: GO:2000584
Synonyms: negative regulation of alphaPDGF receptor signaling pathway; negative regulation of PDGF receptor-alpha signaling pathway; negative regulation of platelet-derived growth factor receptor-alpha signalling pathway
Parent terms: is a negative regulation of platelet-derived growth factor receptor signaling pathway; is a regulation of platelet-derived growth factor receptor-alpha signaling pathway
Regulates: negatively regulates platelet-derived growth factor receptor-alpha signaling pathway
Aspect: biological process
Evidence codes: IDA direct assay; IMP mutant phenotype

Genes annotated directly (2):
- Phf14 (PHD finger protein 14): acts upstream of or within, IMP PMID:22730381
- Adipoq (adiponectin, C1Q and collagen domain containing): involved in, IDA PMID:19460854
